Gene set: Chiari malformation type 2
Species: Homo sapiens
Database: Enrichr library Rare Diseases AutoRIF ARCHS4 Predictions
Set type: genes associated with a disease
Resource: https://amp.pharm.mssm.edu/geneshot/

Genes (200):
NFE2L1, KDM5C, ARFGAP1, INF2, PC, TBC1D2B, NOTCH2, TBC1D9B, RP11-958N24.1, SZRD1, CTDSP2, FKBP10, C1R, NUMA1, TFE3, HDLBP, SLC38A10, SBF1, MPRIP, SDF4, RRBP1, APLP2, PAH, TM9SF4, SNX33,
ISY1-RAB43, TLN1, NOMO1, SLC4A2, GAA, RAD23B, MOGS, PACSIN2, MYH9, BCL9L, SEPTIN9, HIRA, HTT, BAG6, GTF3C1, GCN1, FLII, PRR12, U2AF2, BLTP2, INTS1, TMBIM1, SLC39A7, TPCN1, SEC61A1,
GRINA, SURF4, GBF1, SH3BP5L, SREBF2, TNRC18, SMG5, UBR4, POLR2A, SRCAP, NDST1, ABCC1, ERGIC1, CTDSP1, AKT1, TNS3, PRPF8, NPLOC4, SPTBN1, APH1A, LAMB2, ARHGAP35, DNM2, TMEM127, DAG1,
LRP10, PCNX3, CTNND1, SBNO2, RUSF1, IL13RA1, CIC, CENPB, CHMP4B, SH3PXD2A, ARHGEF10L, ACTN4, ANAPC2, GNB2, SEC16A, TTYH3, AKT1S1, CLUH, DVL3, CNOT12, SRRM2, SKI, LAMP1, GANAB, MYO1C,
TMEM259, NACC2, CHPF, WDR81, ZNF592, EPHX1, SUPT6H, PNPLA6, COL18A1, ARHGEF11, C4A, ACIN1, HNRNPUL1, ALDH4A1, PKD1P1, C1S, PTPN23, ATXN7L3, P4HB, PBX2, ANKRD52, INPPL1, NOP9, TGOLN2, SCAF1,
IGF2R, ATXN2L, MGAT4B, DLST, ERF, PPP6R2, ZC3H7B, TMEM63B, TRRAP, PLXNB2, CHPF2, PRKCSH, SLC39A14, ZDHHC5, RAB35, GAK, PIEZO1, PLEKHM2, FAM120A, SORBS3, LRP5, FBRS, NACC1, TRIP12, ZNF865,
OGFR, REXO1, EPB41L2, LASP1, TJP2, LRP1, CARM1, ATRN, H6PD, KHNYN, PRRC2A, RXRA, KIF1C, NID1, STRN4, UPF1, MGAT1, HUWE1, NAGLU, FLNA, MLEC, MINK1, MAPKAPK2, TIMP2, NUCB1,
AP3D1, TAOK2, ATN1, PRKACA, ZSWIM8, KHSRP, SELENON, MYO9B, CERS2, POR, CDC42BPB, PPP1R12C, NCOR2, ABL1, CAPNS1, LSS, GLUD1, USP19, SLC12A4, LAMC1, GPR107, PHRF1, EIF4G1, CLPTM1, FURIN
